neonatal abstinence syndrome
Rattus norvegicus, Rat Genome Database disease ontology annotations

A withdrawal disorder that is characterized by a group of problems that occur in a newborn who was exposed to addictive illegal or prescription drugs while in the mother's womb or postnatally following the discontinuance of drug treatment.

Identifier: DOID:9828
Synonyms: drug withdrawal syndrome in newborn; Neonatal Abstinence Syndromes; Neonatal Passive Addiction; Neonatal Passive Addictions; Neonatal Substance Withdrawal; Neonatal Substance Withdrawals
Parent terms: is a withdrawal disorder; is a syndrome; is a substance-related disorder; is a Infant, Newborn, Diseases
Evidence codes: ISO sequence orthology

Genes annotated directly (6):
- Cyp2b3 (cytochrome P450, family 2, subfamily b, polypeptide 3): treatment, ISO PMID:28320034
- Comt (catechol-O-methyltransferase): ameliorates, ISO PMID:26233486 | treatment, ISO PMID:23632726; ISO PMID:27983768
- Grin2a (glutamate ionotropic receptor NMDA type subunit 2A): ISO PMID:34352367
- Oprk1 (opioid receptor, kappa 1): severity, ISO PMID:26233486
- Oprm1 (opioid receptor, mu 1): ameliorates, ISO PMID:26233486 | treatment, ISO PMID:23632726
- Pnoc (prepronociceptin): severity, ISO PMID:26233486
